Gene list: NUM1
Organism: Saccharomyces cerevisiae
Source: YeastEnrichr library PPI Hubs BioGRID 2018
Set type: interaction partners of the named gene

Genes (71):
BIL1, BLI1, BNI1, CCR4, CEP3, COG2, CSE4, DHH1, DNM1, DYN1, END3, GTA1, GYP5, HDA2, HHT1, HHT2, HOG1, HOP2, HSP104, KAR9, KIP1, LAM4, LGE1, MDM36, MDV1,
NAB2, NCA2, NNF1, NNF2, NOP53, NOT3, NUF2, NUM1, NUP57, NUP82, PAC11, PDS5, PUF3, RAD26, RAD53, RAX2, RIO2, RLP7, RNA1, RPC82, RPT6, RQC2, SBP1, SCD5, SCP160,
SCS2, SEC9, SEG2, SMC3, SPC19, SPC24, SPR3, SPT21, SWC3, SWI6, TAF9, TOM1, TUB3, UBP3, VHS1, VPS5, WHI3, YAF9, YCF1, YET3, YGR130C
